Fibroblasts, bone marrow
Homo sapiens, Human Reference Atlas ASCT+B tables

Located in: Bone marrow
Organ: bone marrow

Gene markers (1):
S100A4
